Organism: Homo sapiens
Source: miEAA, miRWalk GO mature

microRNAs (209):
hsa-let-7a-5p, hsa-let-7b, hsa-let-7b-5p, hsa-let-7c-5p, hsa-let-7d-5p, hsa-let-7e, hsa-let-7e-5p, hsa-let-7f-5p, hsa-let-7g-5p, hsa-let-7i-5p, hsa-miR-1-3p, hsa-miR-100-5p, hsa-miR-101-3p, hsa-miR-101-5p, hsa-miR-103a-3p, hsa-miR-106a-5p, hsa-miR-106b-5p, hsa-miR-107, hsa-miR-10a-5p, hsa-miR-10b-5p, hsa-miR-1180-3p, hsa-miR-122-5p, hsa-miR-1226-3p, hsa-miR-1227-3p, hsa-miR-1229-3p,
hsa-miR-1236-3p, hsa-miR-124-3p, hsa-miR-125a-5p, hsa-miR-125b-5p, hsa-miR-126-3p, hsa-miR-1260b, hsa-miR-128-3p, hsa-miR-1285-3p, hsa-miR-1287-5p, hsa-miR-1296-5p, hsa-miR-1301-3p, hsa-miR-1303, hsa-miR-130b-3p, hsa-miR-130b-5p, hsa-miR-132-3p, hsa-miR-140-3p, hsa-miR-142-3p, hsa-miR-143-3p, hsa-miR-145-5p, hsa-miR-146a-5p, hsa-miR-146b-5p, hsa-miR-148a-3p, hsa-miR-148b-3p, hsa-miR-148b-5p, hsa-miR-149-5p,
hsa-miR-150-5p, hsa-miR-151a-3p, hsa-miR-155-5p, hsa-miR-15a-5p, hsa-miR-15b-5p, hsa-miR-16-5p, hsa-miR-17-5p, hsa-miR-181a-5p, hsa-miR-181b-5p, hsa-miR-182-5p, hsa-miR-183-5p, hsa-miR-185-3p, hsa-miR-185-5p, hsa-miR-186-5p, hsa-miR-188-5p, hsa-miR-18a-3p, hsa-miR-18a-5p, hsa-miR-18b-5p, hsa-miR-190a-5p, hsa-miR-191-5p, hsa-miR-1914-5p, hsa-miR-192-5p, hsa-miR-193b-3p, hsa-miR-195-5p, hsa-miR-196a-5p,
hsa-miR-197-3p, hsa-miR-19b-3p, hsa-miR-200a-3p, hsa-miR-200b-3p, hsa-miR-200c-3p, hsa-miR-208a-3p, hsa-miR-208b-3p, hsa-miR-20a-5p, hsa-miR-20b-5p, hsa-miR-21-5p, hsa-miR-210-3p, hsa-miR-212-3p, hsa-miR-214-3p, hsa-miR-215-5p, hsa-miR-218-5p, hsa-miR-219a-5p, hsa-miR-22-3p, hsa-miR-221-3p, hsa-miR-222-3p, hsa-miR-23a-3p, hsa-miR-23b-3p, hsa-miR-24-3p, hsa-miR-25-3p, hsa-miR-26a-5p, hsa-miR-26b-3p,
hsa-miR-26b-5p, hsa-miR-27a-3p, hsa-miR-28-5p, hsa-miR-296-3p, hsa-miR-296-5p, hsa-miR-298, hsa-miR-299-5p, hsa-miR-29c-3p, hsa-miR-302a-3p, hsa-miR-302d-3p, hsa-miR-30a-5p, hsa-miR-30b-5p, hsa-miR-30c-5p, hsa-miR-30d-5p, hsa-miR-30e-5p, hsa-miR-31-3p, hsa-miR-31-5p, hsa-miR-3144-3p, hsa-miR-32-5p, hsa-miR-3200-3p, hsa-miR-320a-3p, hsa-miR-320b, hsa-miR-324-3p, hsa-miR-324-5p, hsa-miR-328-3p,
hsa-miR-331-3p, hsa-miR-335-5p, hsa-miR-339-5p, hsa-miR-340-5p, hsa-miR-342-5p, hsa-miR-345-5p, hsa-miR-346, hsa-miR-34a-5p, hsa-miR-34b-5p, hsa-miR-34c-5p, hsa-miR-361-3p, hsa-miR-361-5p, hsa-miR-363-3p, hsa-miR-372-3p, hsa-miR-373-3p, hsa-miR-374a-5p, hsa-miR-375-3p, hsa-miR-376a-3p, hsa-miR-378a-3p, hsa-miR-378a-5p, hsa-miR-380-5p, hsa-miR-3929, hsa-miR-421, hsa-miR-423-3p, hsa-miR-423-5p,
hsa-miR-424-5p, hsa-miR-425-5p, hsa-miR-449a, hsa-miR-449b-5p, hsa-miR-454-3p, hsa-miR-455-3p, hsa-miR-484, hsa-miR-485-5p, hsa-miR-500a-5p, hsa-miR-501-3p, hsa-miR-501-5p, hsa-miR-503-5p, hsa-miR-504-5p, hsa-miR-505-3p, hsa-miR-505-5p, hsa-miR-515-3p, hsa-miR-519a-3p, hsa-miR-519b-3p, hsa-miR-519c-3p, hsa-miR-519d-3p, hsa-miR-519e-3p, hsa-miR-520a-3p, hsa-miR-520b-3p, hsa-miR-520h, hsa-miR-572,
hsa-miR-590-3p, hsa-miR-605-5p, hsa-miR-608, hsa-miR-612, hsa-miR-615-3p, hsa-miR-639, hsa-miR-654-3p, hsa-miR-657, hsa-miR-663a, hsa-miR-671-5p, hsa-miR-675-5p, hsa-miR-7-5p, hsa-miR-744-3p, hsa-miR-744-5p, hsa-miR-760, hsa-miR-766-3p, hsa-miR-769-3p, hsa-miR-769-5p, hsa-miR-877-3p, hsa-miR-877-5p, hsa-miR-885-5p, hsa-miR-92a-1-5p, hsa-miR-92a-3p, hsa-miR-92b-3p, hsa-miR-93-3p,
hsa-miR-93-5p, hsa-miR-940, hsa-miR-941, hsa-miR-942-5p, hsa-miR-943, hsa-miR-96-5p, hsa-miR-98-5p, hsa-miR-99a-5p, hsa-miR-99b-5p

microRNA set: GO0000075 cell cycle checkpoint
